Set: GOCC_CLATHRIN_SCULPTED_VESICLE
Species: Mus musculus
Database: MSigDB 2026.2.Mm, GO cellular component
Description: clathrin-sculpted vesicle
Exact source: GO:0060198

Members (12):
Syp, Dtnbp1, Pi4k2a, Dnajc5, Syn1, Gad2, Gad1, Rab3a, Slc17a8, Slc30a3, Otof, Vamp2
